# activation of prostate induction by androgen receptor signaling pathway (GO:0060520)

Organism: Mus musculus
Source: miEAA, GO Annotations indirect mature

microRNAs (1):
mmu-miR-503-5p
